MSANTD2 (Homo sapiens): relations recorded in curated interaction databases

MSANTD2 interacts with CBX3 (BioGRID) [PMID 34079125]; DDA1 (BioGRID) [PMID 37689310]; EN1 (IntAct/BioGRID) [PMID 35140242]; ERCC3 (BioGRID) [PMID 21988832]; FEV (IntAct/BioGRID) [PMID 35140242]; KLF8 (IntAct/BioGRID) [PMID 35140242]; MYOD1 (IntAct/BioGRID) [PMID 35140242]; NFIX (IntAct/BioGRID) [PMID 35140242]; PARP1 (BioGRID) [PMID 34079125]; PAX6 (IntAct/BioGRID) [PMID 35140242]; PCGF6 (BioGRID) [PMID 26186194]; PSMA5 (BioGRID) [PMID 34831298]; SOX5 (IntAct/BioGRID) [PMID 35140242]; SP7 (IntAct/BioGRID) [PMID 35140242]; STRN4 (IntAct/HPRD) [PMID 16169070]; TLK2 (IntAct) [PMID 33323470]; YY1 (IntAct/BioGRID) [PMID 35140242]; ZMYM2 (BioGRID) [PMID 32891193].